Organism: Homo sapiens
Source: miEAA, GO Annotations indirect mature

microRNAs (46):
- hsa-miR-380-5p
- hsa-miR-29c-3p
- hsa-miR-940
- hsa-miR-200b-3p
- hsa-miR-15b-5p
- hsa-miR-152-3p
- hsa-miR-4503
- hsa-miR-593-3p
- hsa-miR-1273c
- hsa-miR-5706
- hsa-miR-338-5p
- hsa-miR-194-5p
- hsa-miR-4782-5p
- hsa-miR-497-5p
- hsa-miR-3978
- hsa-miR-195-5p
- hsa-miR-601
- hsa-miR-124-3p
- hsa-miR-875-3p
- hsa-miR-15a-5p
- hsa-miR-424-5p
- hsa-miR-3977
- hsa-miR-103a-3p
- hsa-miR-1299
- hsa-miR-516b-5p
- hsa-miR-34b-5p
- hsa-miR-34a-3p
- hsa-miR-4790-3p
- hsa-miR-6838-5p
- hsa-miR-665
- hsa-miR-214-3p
- hsa-miR-885-3p
- hsa-miR-152-5p
- hsa-miR-326
- hsa-miR-513a-5p
- hsa-miR-16-5p
- hsa-miR-6792-5p
- hsa-miR-6128
- hsa-miR-324-5p
- hsa-miR-4496
- hsa-miR-651-3p
- hsa-miR-708-5p
- hsa-miR-363-5p
- hsa-miR-103a-2-5p
- hsa-miR-138-5p
- hsa-miR-570-3p

microRNA set: positive regulation of activated CD8-positive, alpha-beta T cell apoptotic process (GO:1905404)
